GO term: deoxycytidyl transferase activity
Species: Caenorhabditis elegans
Database: Gene Ontology annotations
Description: Catalysis of the insertion of a dCMP residue opposite a template abasic site in DNA.
Identifier: GO:0017125
Parent terms: is a nucleotidyltransferase activity
Aspect: molecular function
Evidence codes: IBA biological aspect of ancestor

Genes annotated directly (1):
- rev-1 (DNA repair protein REV1): enables, IBA
